Organism: Homo sapiens
Source: ChEA3 tissue library, cervix
Content: genes co-expressed with the factor in samples of this tissue

Co-expressed genes (300):
LCA5, ZNF606, ZNF214, ZMYND11, ZNF184, ZNF287, ZNF491, ZSCAN23, EHD3, LHFPL6, SRPX, DKK3, TCAF1, RAB9B, EVC2, FNDC4, RAB23, LPAR1, RCBTB1, PCDHGB5, NR0B1, ZNF879, SGCB, CDH20, C19orf18,
UBE2E3, NUDT11, SCARB2, ZNF627, MAGED4, WWTR1, CCDC184, CYP39A1, CDC50A, ADH5, CYYR1, PKIA, SEPTIN2, MIMS2, MAGED4B, LRRC66, GAS2, GSTA4, PNMA6A, PTPRA, PCDHGA11, DEPP1, PCDHGA7, MAP6, GJA1,
CCDC8, RET, CCIN, PURG, RND3, PTPN21, TSPYL5, FAM114A1, PCDHGB3, HEBP2, GTF2IP4, DESI2, PCDHGA4, TMX4, H2BW2, SRPX2, KIF3C, CLIC4, TWSG1, TPST1, PCDHGA2, TMSB15A, LL0XNC01-240C2.1, KLHL4, CCNG2,
COG6, CNTNAP3P1, SFRP1, SERP2, SEC23A, RGS7, TRAM1L1, RFX8, SYT1, RNF11, PCDHGB4, FAM90A11, TRPC1, CNN3, GPRASP2, MMP16, SLC26A10P, WASF3, ZNF502, IL17D, ZNF454, MAPK10, BBS7, MMP14, TPT1,
SEPTIN11, ZNF711, DZIP1, TCEAL2, TMEM117, HFM1, GPR161, PCDHGB7, PCDHGC3, RNF144A, MAGED1, PLPP4, ZNF853, PRKG2, MAP1A, FAM171A1, JAM3, MTCL3, CORO2B, MSANTD3-TMEFF1, PRKAR1A, ANKRD50, FIG4, GABPA, RNF146,
ZNF112, EIF4A2P1, TMEFF1, PTGFR, C12orf75, CTSO, ADD1, SERINC1, C8orf48, PTGDR, HS3ST3A1, SMARCA1, SNCA, GNG12, ANTXR2, ATP5PBP5, RP11-798K23.5, PCDHA3, ZMYND12, CALD1, PCDHB5, MYO1D, TMEM263, GOPC, IL6ST,
EDNRA, PCDHB3, ZNF730, TENM4, UCHL1, TMEM200A, SMIM43, ZNF354C, UBE2D3P3, CRYM, SMARCE1, FAM162B, PKD2, PDGFC, ALDH1A1, NDN, METTL24, MAP4K5, HEPH, HDHD2, TMX3, CEP170, PCDHA7, LL0XNC01-116E7.1, MAGEH1,
KCND2, PAMR1, FAM8A1, PROS1, ITGAV, MICU3, CDH13, SEMA3C, SP3, PCDHGA3, NIPAL2, LRCH2, POLR2M, ARL1, TMEM87B, F2R, PKIG, S1PR1, EMILIN1, DOK5, DNAI3, CCDC178, PCDHGB2, CDO1, LOC100421166,
ANGPTL2, SOX4, FAP, BMPR2, C1S, CNRIP1, MMP2, HSD17B14, VAT1L, PRXL2A, EPS8, HOXD13, STON1, DIXDC1, UBE2H, RP11-517P14.7, KCNK2, RSPO1, RP11-703I16.3, HOXD12, PCDHGA12, WBP1L, GPR176, CPXM1, PCDH18,
SALL1, PCDHA2, GNG8, DCN, SLC2A12, PCDHA6, IL13RA2, CTD-2623N2.3, RP11-974F13.1, OLFML3, PTPN13, AC009237.11, SNX9, TMEM132D, CLIP3, LUM, SPIN1, STRADB, PPP3CB, CGGBP1, APPL2, APBB1, BRINP1, SPON2, PRR16,
DCTD, MAP10, PRRX1, RP11-137N23.1, CLDN11, KCTD8, ZNF521, USO1, MEX3B, TBC1D3E, BNC2, SGCE, GNA14, TCF7L1, WNT2, PTGES3P1, ACVR1C, CTSK, PAM, TP53I3, AK3, REXO2, ZNF25, TMEM64, PDGFRA,
RASL12, CTHRC1, RBMXP4, WT1, RNF38, PNMA8B, DKK1, PDZRN3, SELENOP, TRHDE, GPC6, FAM131B, COL14A1, LRFN5, MDK, CYS1, TCEAL7, ELOVL4, NTM, DNAL4, TRIM55, ZC2HC1A, NAP1L3, PTN, RBFOX2

Transcription factor: ZNF436 (zinc finger protein 436)
